Set: UACC-257
Species: Homo sapiens
Database: Enrichr library DepMap WG CRISPR Screens Broad CellLines 2019
Set type: genes whose CRISPR knockout reduces the fitness of a cancer cell line
Resource: https://depmap.org/

Genes (359):
ESYT1, GOLGA6L10, RAVER1, SMCHD1, ATP5MG, CDKL2, MOGS, MIMS1, CHKA, IGSF3, SLBP, OR5H1, MED16, ISYNA1, ALX3, RPUSD4, ZDHHC16, KMT5A, ICAM4, COMMD8, NFATC2IP, KCNH3, BPTF, NDUFS1, LRIF1,
UBAP2L, NSMCE4A, MRPL37, MITF, TNXB, WARS2, MAD2L1BP, MRM2, OR4N2, RND1, COP1, AHCYL1, ABCD3, EEF1E1, DDI2, RPUSD3, MRPL58, IFNLR1, QRICH1, TACR1, GFPT1, CERCAM, CRTC2, ARMC5, MRPL23,
PTAR1, PAXIP1, UGP2, TMEM82, SLC33A1, FOXN4, HCRTR1, NDUFB2, TMCO6, ARHGAP23, NDUFV1, DEFB135, RGPD2, UBE2G2, NSUN3, FDX1, FAM219A, RASA4, MUSK, STT3B, DDA1, GPR3, TFAP2A, BMP8B, LIPT1,
MRPL47, DPH1, ABCG1, FOXRED1, TPM4, FAM120A2P, MSL1, TYMS, CCIN, TMEM242, TMEM240, EMC2, FBXW12, DDN, MARCHF9, CRACDL, PAGR1, CEP68, ILK, MRPL22, DBI, TUFM, SLX1A, CHTOP, LARP1,
RBKS, CDK12, NUBPL, TRMT10C, COX10, RIC8A, FBXW11, GBP2, IDH3A, FBXO42, MMACHC, MRM3, FIMP1, TAF3, MTRF1L, SEPHS1, PPP1R14B, NAGLU, MYBPHL, PET100, BRD8, NDUFB9, NDUFB3, POLG, PMM2,
MMP17, LSM1, PGPEP1, CYP2U1, RMND5A, PSME2, MRPL51, NDUFAF7, ZNF133, CCNC, EP300, ABCC6, AMD1, FAHD2A, PIP5K1A, CEMP1, MALSU1, ATXN7L3, NDUFA5, C6orf15, COA6, ZNF511, MTG1, RAC3, SLC4A5,
PCGF2, CEP135, KNTC1, BTF3, ANXA9, FOXC2, AMY2A, TM7SF2, MRPS28, OVGP1, KIF20B, AHRR, IBA57, PDCD6IP, PDS5A, UGT2B11, UBE2C, CIT, MICB, IPPK, BRAF, SLC39A10, CLK3, DUSP4, CRTC3,
PCED1B, NDUFS8, SPRR2G, TRNP1, ACLY, NPIPB5, ADNP, NDUFV2, ATP5F1A, CYB5B, INO80E, MED23, COX11, SET, NSUN4, USP17L5, DFFB, ATP1B3, CDYL, RARRES2, CDK4, DEFB131A, SNAP29, GPR137C, BEST3,
PRAMEF17, RNF123, PTMA, MTRFR, TBC1D16, NDUFS3, CSNK2A3, NGLY1, PFDN4, MGAT1, GATB, RNF214, NAV2, TEFM, COX4I1, ADAMTS7, ASNS, H1-4, REEP4, LIN54, UBQLN1, RREB1, CTBP2, GTPBP10, MTERF4,
UBE2Q1, CLK2, MRPL46, NPIPA5, EHMT2, AKIRIN1, HMBS, NUFIP1, OGDH, IRS2, TFB1M, ZC3H11A, KRTAP10-8, TPBGL, LCMT1, CENPP, MAPK1, PDCL, DCAF4, CYB5R4, SOX9, CEP55, PAX3, PPP2R2A, SEMA3F,
NXT1, CD2BP2, PHKG1, MED24, USP14, SCNM1, SMAGP, TUBA3D, RMND1, IRF4, MYB, CRYGB, PALB2, ZNF506, SYT15, MRPS18C, FBXO28, SPDYE1, H4C12, RASD2, MRPS2, PUM1, EMC6, NOA1, FPGS,
PAICS, LYPLA1, MPI, SLC35G6, MOK, CHLSN, ARF6, MRPL1, NAA40, FUT4, GPAT2, PSAT1, ITGAV, MXRA7, KHDC4, UXS1, SETD1B, OR10C1, CAND1, ELOA, MDM2, VCPIP1, SLC22A17, TMEM41B, FRG2C,
CLPS, FTH1, ZEB2, HRAS, COQ5, HTR2B, NDUFB7, UQCR10, C16orf96, RBM5, MRPL44, PSRC1, SRD5A3, CCDC74B, COX18, TMT1A, MED25, HLA-A, SOX10, DNMT1, ANKMY2, DROSHA, CDCA3, EHMT1, RC3H1,
GNAI3, KRT79, TRUB2, HEATR3, IMPDH1, KEAP1, HDDC3, SYNPO2L, PNISR, NAIP, NBPF15, GSTM4, SREK1, MRPL48, USP17L12, ZNF622, LCE3A, ATG16L2, INTS12, GNB2, YME1L1, NDUFC2, COQ7, ZNF24, WDR48,
PXN, USP30, NDUFA10, OR8A1, CS, TRIP13, AKR7A3, GDF11, BOLA2
